Organism: Mus musculus
Source: miEAA, miRWalk GO mature

microRNAs (10):
mmu-miR-216a-5p, mmu-miR-214-3p, mmu-miR-486a-5p, mmu-miR-18a-5p, mmu-miR-205-5p, mmu-miR-19b-3p, mmu-miR-17-5p, mmu-miR-21a-5p, mmu-miR-217-5p, mmu-miR-20a-5p

microRNA set: GO0050765 negative regulation of phagocytosis
